# autosomal dominant tubulointerstitial kidney disease

Organism: Danio rerio
Source: Alliance of Genome Resources disease annotations
Evidence codes: IEA electronic annotation

A kidney disease that is characterized by normal urinalysis and slowly progressive chronic kidney disease, usually first noted in the teen years and progressing to end-stage renal disease between the third and seventh decades.

Associated genes (1):
- si:dkey-239b22.2 (si:dkey-239b22.2): implicated via orthology, IEA based on Umod (Mmu)

Further genes annotated to more specific terms (9):
- ren (renin)
- hnf1bb (HNF1 homeobox Bb)
- apoa4a (apolipoprotein A4 a)
- apoa4b.1 (apolipoprotein A4 b, tandem duplicate 1)
- sec61a1a (SEC61 translocon subunit alpha 1a)
- apoa4b.3 (apolipoprotein A4 b, tandem duplicate 3)
- sec61a1b (SEC61 translocon subunit alpha 1b)
- apoa4b.2 (apolipoprotein A4 b, tandem duplicate 2)
- hnf1ba (HNF1 homeobox Ba)

Identifier: DOID:0060062
Synonyms: ADTKD; familial juvenile hyperuricemic nephropathy; FJHN; GCKD; glomerulocystic kidney disease; hereditary interstitial kidney disease
Parent terms: is a autosomal dominant disease; is a hyperuricemia; is a kidney disease
Child terms with annotated genes: autosomal dominant tubulointerstitial kidney disease 4 (1); autosomal dominant tubulointerstitial kidney disease 5 (2); autosomal dominant tubulointerstitial kidney disease 6 (4); renal cysts and diabetes syndrome (2)
